NtcA-2 iModulon
Synechococcus elongatus PCC 7942, iModulonDB, dataset elprecise300

Regulator: ntcA
Category: regulatory
Overlap with the known regulon: precision 18%, recall 39%
Method: independent component analysis of an RNA expression compendium
Expression variance explained: 2.13%

Member genes:
- Synpcc7942_0037
- Synpcc7942_0115
- Synpcc7942_0127
- Synpcc7942_0169
- Synpcc7942_0303
- Synpcc7942_0342
- Synpcc7942_0365
- Synpcc7942_0569
- Synpcc7942_0838
- Synpcc7942_0839
- Synpcc7942_0840
- Synpcc7942_0841
- Synpcc7942_0891
- Synpcc7942_0934
- Synpcc7942_1032
- Synpcc7942_1033
- Synpcc7942_1036
- Synpcc7942_1039
- Synpcc7942_1239
- Synpcc7942_1240
- Synpcc7942_1241
- Synpcc7942_1242
- Synpcc7942_1363
- Synpcc7942_1477
- Synpcc7942_1538
- Synpcc7942_1655
- Synpcc7942_1707
- Synpcc7942_1713
- Synpcc7942_1714
- Synpcc7942_1745
- Synpcc7942_1764
- Synpcc7942_1797
- Synpcc7942_1798
- Synpcc7942_1845
- Synpcc7942_2107
- Synpcc7942_2279
- Synpcc7942_2296
- Synpcc7942_2419
- Synpcc7942_2466
- Synpcc7942_2529
